Organism: Homo sapiens
Source: miEAA, miRTarBase mature

microRNAs (24):
hsa-miR-3124-3p, hsa-miR-376b-3p, hsa-miR-548ba, hsa-miR-4776-3p, hsa-miR-1914-5p, hsa-miR-3064-3p, hsa-miR-376a-3p, hsa-miR-4715-3p, hsa-miR-3074-5p, hsa-miR-23c, hsa-miR-548ag, hsa-miR-181c-5p, hsa-miR-23a-3p, hsa-miR-23b-3p, hsa-miR-181b-5p, hsa-miR-181a-5p, hsa-miR-130a-5p, hsa-miR-4262, hsa-miR-548ai, hsa-miR-3163, hsa-miR-181d-5p, hsa-miR-296-3p, hsa-miR-570-5p, hsa-miR-7152-5p

microRNA set: ZNF253
